Organism: Rattus norvegicus
Source: miEAA, TransmiR Transcription factors precursor

microRNAs (4):
- rno-mir-3541
- rno-mir-423
- rno-mir-632
- rno-mir-7a-1

microRNA set: Kdm1a
